positive regulation of protein localization to cell surface (GO:2000010)
Drosophila melanogaster, FlyEnrichr library GO Biological Process GeneRIF Predicted zscore

Set type: genes predicted for the term from their co-expression with genes already linked to it

Genes (118):
- 18w (18 wheeler)
- ab (abrupt)
- Act5C (Actin 5C)
- AGO1 (Argonaute-1)
- ara (araucan)
- B-H1 (BarH1)
- bou (boudin)
- bowl (brother of odd with entrails limited)
- br (broad)
- Cad96Ca (Cadherin 96Ca)
- Cad99C (Cadherin 99C)
- CBP (sarcoplasmic calcium-binding protein)
- ci (cubitus interruptus)
- Cip4 (Cdc42-interacting protein 4)
- Cirl (Calcium-independent receptor for alpha-latrotoxin)
- crb (crumbs)
- CtBP (C-terminal Binding Protein)
- Dad (Daughters against dpp)
- dally (division abnormally delayed)
- DCP2 (Decapping protein 2)
- Delta (delta)
- Dlish (Dachs ligand with SH3s)
- Dll (Distal-less)
- dlp (dally-like)
- Doc2 (Dorsocross2)
- dpp (decapentaplegic)
- drl (derailed)
- ds (dachsous)
- ec (echinus)
- EcR (Ecdysone receptor)
- ed (echinoid)
- Egfr (Epidermal growth factor receptor)
- elB (elbow B)
- emc (extra macrochaetae)
- en (engrailed)
- Eph (Eph receptor tyrosine kinase)
- Ephrin (ephrin)
- esn (espinas)
- exd (extradenticle)
- eyg (eyegone)
- Fas3 (Fasciclin 3)
- fj (four-jointed)
- fng (fringe)
- fra (frazzled)
- ft (fat)
- fw (furrowed)
- fz (frizzled)
- fz2 (frizzled 2)
- Gli (Gliotactin)
- grh (grainy head)
- grn (grain)
- gukh (GUK-holder)
- hbs (hibris)
- heph (hephaestus)
- hh (hedgehog)
- hid (head involution defective)
- hth (homothorax)
- ihog (interference hedgehog)
- Inx2 (Innexin 2)
- Inx3 (Innexin 3)
- jing (jing)
- kkv (krotzkopf verkehrt)
- klar (klarsicht)
- knk (knickkopf)
- Lac (Lachesin)
- mav (maverick)
- mew (multiple edematous wings)
- mirr (mirror)
- mth (methuselah)
- N (Notch)
- nkd (naked cuticle)
- noc (no ocelli)
- Nrg (Neuroglian)
- Nrx-IV (Neurexin IV)
- nub (nubbin)
- numb (numb)
- ogre (optic ganglion reduced)
- Pcf11 (Pcf11 cleavage and polyadenylation factor subunit)
- pk (prickle)
- PlexB (Plexin B)
- Psi (P-element somatic inhibitor)
- Ptp10D (Protein tyrosine phosphatase 10D)
- qsm (quasimodo)
- rn (rotund)
- robo2 (roundabout 2)
- rols (rolling pebbles)
- salm (spalt major)
- salr (spalt-related)
- sano (serrano)
- sas (stranded at second)
- sd (scalloped)
- sdk (sidekick)
- Sema2b (Semaphorin 2b)
- Ser (Serrate)
- shf (shifted)
- shg (shotgun)
- sinu (sinuous)
- sn (singed)
- so (sine oculis)
- sog (short gastrulation)
- stan (starry night)
- Sxl (Sex lethal)
- tara (taranis)
- TBPH (TAR DNA-binding protein-43 homolog)
- ths (thisbe)
- tkv (thickveins)
- tnc (tenectin)
- Tnks (tankyrase)
- Toll-7 (Toll-7)
- Tollo (tollo)
- trn (tartan)
- uif (uninflatable)
- vari (varicose)
- vn (vein)
- wg (wingless)
- wit (wishful thinking)
- wnd (wallenda)
- Wnt5 (Wnt oncogene analog 5)
